Organism: Homo sapiens
Source: Harmonizome dataset CORUM Protein Complexes
Set type: protein complex
Association: protein-protein complex associations from curated complexes
Measurement: association by literature curation

Genes (24):
ERCC3, TBP, GTF2E1, POLR2K, POLR2B, GTF2H1, POLR2E, POLR2F, POLR2L, POLR2G, POLR2J, GTF2H2, GTF2F2, ERCC2, GTF2F1, POLR2H, POLR2D, GTF2H4, POLR2A, GTF2E2, GTF2H3, GTF2B, POLR2C, POLR2I

Gene list: RNA polymerase II holoenzyme complex
Link: http://mips.helmholtz-muenchen.de/genre/proj/corum/complexdetails.html?id=103
